# VAMP4

Organism: Homo sapiens
Source: Harmonizome dataset Pathway Commons Protein-Protein Interactions
Set type: interacting protein
Association: protein-protein associations from low-throughput or high-throughput protein-protein interaction data
Measurement: association by data aggregation

vesicle-associated membrane protein 4. Synaptobrevins/VAMPs, syntaxins, and the 25-kD synaptosomal-associated protein SNAP25 are the main components of a protein complex involved in the docking and/or fusion of synaptic vesicles with the presynaptic membrane. The protein encoded by this gene is a member of the vesicle-associated membrane protein (VAMP)/synaptobrevin family. This protein may play a role in trans-Golgi network-to-endosome transport. [provided by RefSeq, Jul 2008] (NCBI Entrez Gene Database, 8674)

Genes (21):
AP1B1 AP1M1 AP1S3 CSNK2A1 PACS1 SCAMP5 SNAP23 STX12 STX16 STX4 STX6 STX7 STX8 TAF1 UBC VAMP3 VPS51 VPS52 VPS53 VTI1A VTI1B

Link: http://www.ncbi.nlm.nih.gov/gene/8674
